GO term: regulation of vascular endothelial cell proliferation
Species: Mus musculus
Database: Gene Ontology annotations
Description: Any process that modulates the frequency, rate or extent of vascular endothelial cell proliferation.
Identifier: GO:1905562
Parent terms: is a regulation of endothelial cell proliferation
Regulates: regulates vascular endothelial cell proliferation
Child terms with annotated genes: negative regulation of vascular endothelial cell proliferation (7); positive regulation of vascular endothelial cell proliferation (18)
Aspect: biological process
Evidence codes: IEA electronic annotation; ISO sequence orthology; ISS sequence or structural similarity

Genes annotated directly (1):
- Slc39a9 (solute carrier family 39 (zinc transporter), member 9): involved in, ISS; IEA; ISO

Further genes annotated to more specific terms (25):
Adam17, Akt3, Apln, Ccl2, Col4a3, Dicer1, Dlk1, Fgf2, Fgfr1, Flt1, Ghrl, Ghsr, Hmgb1, Igf1, Igf2, Itga4, Mdk, Mef2c, Pdpk1, Plcg1, Pparg, Sirt6, Sp1, Stat3, Tsc2
